iModulon: Lrp iModulon
Species: Pseudomonas aeruginosa PAO1
Database: iModulonDB, dataset precise411
Regulator: lrp
Function: Alanine catabolism
Category: Amino Acid and Nucleotide Biosynthesis
Overlap with the known regulon: precision 60%, recall 100%
Method: independent component analysis of an RNA expression compendium
Expression variance explained: 0.14%

Member genes:
- putA (PA0782): bifunctional proline dehydrogenase/pyrroline-5-carboxylate dehydrogenase [Energy production and conversion]
- PA3779: hypothetical protein [Carbohydrate transport and metabolism]
- dadX (PA5302): alanine racemase [Amino acid transport and metabolism]
- PA5303: hypothetical protein [Translation, ribosomal structure and biogenesis]
- dadA (PA5304): D-amino acid dehydrogenase small subunit [Amino acid transport and metabolism]
